RNA export from nucleus (GO:0006405)
Drosophila melanogaster, FlyEnrichr library GO Biological Process GeneRIF

Set type: genes linked to the term through PubMed papers that mention both

Genes (16):
AGO3, armi, aub, betaTub56D, Cbp80, hpo, Iswi, Moe, Nup98-96, piwi, Rae1, sbr, schlank, tor, yki, zuc
